# histone H3K9 demethylase activity

Organism: Xenopus tropicalis
Source: Gene Ontology annotations
Aspect: molecular function
Evidence codes: IBA biological aspect of ancestor; IEA electronic annotation

Catalysis of the removal of a methyl group from a modified lysine residue at position 9 of the histone H3 protein.

Genes annotated directly (2):
- kdm1a (lysine (K)-specific demethylase 1A): enables, IEA
- kdm7a (lysine (K)-specific demethylase 7A): enables, IEA

Genes annotated directly: enables, IEA; IBA (6):
- jmjd1c (jumonji domain containing 1C)
- kdm3a (lysine (K)-specific demethylase 3A)
- kdm3b (lysine (K)-specific demethylase 3B)
- kdm4a (lysine (K)-specific demethylase 4A)
- kdm4b (lysine (K)-specific demethylase 4B)
- kdm4c (lysine (K)-specific demethylase 4C)

Identifier: GO:0032454
Synonyms: histone demethylase activity (H3-K9 specific); histone H3-K49 demethylase activity; histone H3-methyl-lysine-9 demethylase activity
Parent terms: is a histone H3 demethylase activity
Child terms with annotated genes: histone H3K9me/H3K9me2 demethylase activity (3); histone H3K9me2/H3K9me3 demethylase activity (3)
